Mesalazine
Homo sapiens, Harmonizome dataset HMDB Metabolites of Enzymes

Link: http://www.hmdb.ca/metabolites/HMDB14389
Set type: metabolite
Association: protein-metabolite associations by manual literature curation
Measurement: association by literature curation

Genes (7):
ALOX5, CHUK, IKBKB, MPO, PPARG, PTGS1, PTGS2
